granzyme-mediated apoptotic signaling pathway
Homo sapiens, Gene Ontology annotations

The series of molecular signals induced by granzymes which triggers the apoptotic death of a cell. The pathway starts with reception of a granzyme signal, and ends when the execution phase of apoptosis is triggered. Granzymes are serine proteases that are secreted by cytotoxic T cells and natural killer cells to induce apoptosis in target cells.

Identifier: GO:0008626
Parent terms: is a apoptotic signaling pathway; is a granzyme-mediated programmed cell death signaling pathway
Aspect: biological process
Evidence codes: IDA direct assay; NAS non-traceable author statement

Genes annotated directly (7):
- HMGB2 (high mobility group box 2): involved in, NAS PMID:35685777
- UBE4B (ubiquitination factor E4B): involved in, IDA PMID:11802788
- NME1 (NME/NM23 nucleoside diphosphate kinase 1): involved in, NAS PMID:35685777
- TREX1 (three prime repair exonuclease 1): involved in, NAS PMID:35685777
- ANP32A (acidic nuclear phosphoprotein 32 family member A): involved in, NAS PMID:35685777
- APEX1 (apurinic/apyrimidinic endodeoxyribonuclease 1): involved in, NAS PMID:35685777
- SET (SET nuclear proto-oncogene): involved in, NAS PMID:35685777

Complexes and other annotated entities (1):
- SET complex: involved in, NAS PMID:35685777
